Set: Osteogenesis imperfecta
Species: Homo sapiens
Database: Enrichr library Rare Diseases AutoRIF Gene Lists
Set type: genes associated with a disease
Resource: https://amp.pharm.mssm.edu/geneshot/

Genes (148):
- SERPINH1 (serpin family H member 1)
- TLL1 (tolloid like 1)
- CXCL12 (C-X-C motif chemokine ligand 12)
- P3H1 (prolyl 3-hydroxylase 1)
- CFTR (CF transmembrane conductance regulator)
- RHO (rhodopsin)
- ALPL (alkaline phosphatase, biomineralization associated)
- PTHLH (parathyroid hormone like hormone)
- CREB3L1 (cAMP responsive element binding protein 3 like 1)
- DKK1 (dickkopf Wnt signaling pathway inhibitor 1)
- MSTN (myostatin)
- PKD2 (polycystin 2, transient receptor potential cation channel)
- WNT3A (Wnt family member 3A)
- RAN (RAN, member RAS oncogene family)
- HAS2 (hyaluronan synthase 2)
- GNAS (GNAS complex locus)
- AMT (aminomethyltransferase)
- ANO5 (anoctamin 5)
- DLX3 (distal-less homeobox 3)
- EDA (ectodysplasin A)
- AFP (alpha fetoprotein)
- BOLL (boule RNA binding protein)
- PHEX (phosphate regulating endopeptidase X-linked)
- BAD (BCL2 associated agonist of cell death)
- TNFRSF11B (TNF receptor superfamily member 11b)
- SERPINF1 (serpin family F member 1)
- MYC (MYC proto-oncogene, bHLH transcription factor)
- C6 (complement C6)
- COIL (coilin)
- MAL (mal, T cell differentiation protein (MAL blood group))
- TNFSF11 (TNF superfamily member 11)
- TLE5 (TLE family member 5, transcriptional modulator)
- TWIST1 (twist family bHLH transcription factor 1)
- TNF (tumor necrosis factor)
- CTSK (cathepsin K)
- FGF23 (fibroblast growth factor 23)
- KLF4 (KLF transcription factor 4)
- DSPP (dentin sialophosphoprotein)
- PLOD2 (procollagen-lysine,2-oxoglutarate 5-dioxygenase 2)
- F2 (coagulation factor II, thrombin)
- CACNA1G (calcium voltage-gated channel subunit alpha1 G)
- TRIO (trio Rho guanine nucleotide exchange factor)
- DAO (D-amino acid oxidase)
- KRIT1 (KRIT1 ankyrin repeat containing)
- PAM (peptidylglycine alpha-amidating monooxygenase)
- PRKN (parkin RBR E3 ubiquitin protein ligase)
- DCN (decorin)
- MVD (mevalonate diphosphate decarboxylase)
- SOX9 (SRY-box transcription factor 9)
- RUNX2 (RUNX family transcription factor 2)
- LRP5 (LDL receptor related protein 5)
- MSX1 (msh homeobox 1)
- FYN (FYN proto-oncogene, Src family tyrosine kinase)
- COL1A2 (collagen type I alpha 2 chain)
- NSF (N-ethylmaleimide sensitive factor, vesicle fusing ATPase)
- COL3A1 (collagen type III alpha 1 chain)
- FBN1 (fibrillin 1)
- CD68 (CD68 molecule)
- SCD (stearoyl-CoA desaturase)
- CXCR4 (C-X-C motif chemokine receptor 4)
- COL2A1 (collagen type II alpha 1 chain)
- ACVR1 (activin A receptor type 1)
- SLC2A2 (solute carrier family 2 member 2)
- SEC24D (SEC24 homolog D, COPII component)
- P3H3 (prolyl 3-hydroxylase 3)
- SGCE (sarcoglycan epsilon)
- COL4A5 (collagen type IV alpha 5 chain)
- IFITM5 (interferon induced transmembrane protein 5)
- FGFR3 (fibroblast growth factor receptor 3)
- DSP (desmoplakin)
- MARS1 (methionyl-tRNA synthetase 1)
- AGT (angiotensinogen)
- CTNS (cystinosin, lysosomal cystine transporter)
- POLE (DNA polymerase epsilon, catalytic subunit)
- MARCO (macrophage receptor with collagenous structure)
- WNT1 (Wnt family member 1)
- MSX2 (msh homeobox 2)
- AHSG (alpha 2-HS glycoprotein)
- LRP4 (LDL receptor related protein 4)
- P4HB (prolyl 4-hydroxylase subunit beta)
- NANOG (Nanog homeobox)
- ACVR2B (activin A receptor type 2B)
- SMPD3 (sphingomyelin phosphodiesterase 3)
- TG (thyroglobulin)
- AFM (afamin)
- MSC (musculin)
- SMPD1 (sphingomyelin phosphodiesterase 1)
- IGF1R (insulin like growth factor 1 receptor)
- LOX (lysyl oxidase)
- CA2 (carbonic anhydrase 2)
- PTGS2 (prostaglandin-endoperoxide synthase 2)
- SOST (sclerostin)
- STH (saitohin)
- COL1A1 (collagen type I alpha 1 chain)
- SCT (secretin)
- SOX2 (SRY-box transcription factor 2)
- HBM (hemoglobin subunit mu)
- STAT3 (signal transducer and activator of transcription 3)
- TGFB1 (transforming growth factor beta 1)
- HP (haptoglobin)
- NFATC1 (nuclear factor of activated T cells 1)
- C2 (complement C2)
- BGLAP (bone gamma-carboxyglutamate protein)
- SP7 (Sp7 transcription factor)
- MMP13 (matrix metallopeptidase 13)
- NBAS (NBAS subunit of NRZ tethering complex)
- FAS (Fas cell surface death receptor)
- IBSP (integrin binding sialoprotein)
- PGD (phosphogluconate dehydrogenase)
- BGN (biglycan)
- COL5A1 (collagen type V alpha 1 chain)
- VIT (vitrin)
- SPP1 (secreted phosphoprotein 1)
- FKBP10 (FKBP prolyl isomerase 10)
- BMP2 (bone morphogenetic protein 2)
- PPIB (peptidylprolyl isomerase B)
- SMS (spermine synthase)
- PLS3 (plastin 3)
- SP1 (Sp1 transcription factor)
- SMAD2 (SMAD family member 2)
- LRP6 (LDL receptor related protein 6)
- CRTAP (cartilage associated protein)
- KY (kyphoscoliosis peptidase)
- REN (renin)
- APC (APC regulator of Wnt signaling pathway)
- VDR (vitamin D receptor)
- MYOC (myocilin)
- DMP1 (dentin matrix acidic phosphoprotein 1)
- MEPE (matrix extracellular phosphoglycoprotein)
- FDPS (farnesyl diphosphate synthase)
- AMELX (amelogenin X-linked)
- C7 (complement C7)
- P3H2 (prolyl 3-hydroxylase 2)
- PTH (parathyroid hormone)
- C3 (complement C3)
- ADO (2-aminoethanethiol dioxygenase)
- SPARC (secreted protein acidic and cysteine rich)
- ADAMTS2 (ADAM metallopeptidase with thrombospondin type 1 motif 2)
- ADAMTS4 (ADAM metallopeptidase with thrombospondin type 1 motif 4)
- GAL (galanin and GMAP prepropeptide)
- BMP1 (bone morphogenetic protein 1)
- TPH1 (tryptophan hydroxylase 1)
- DMD (dystrophin)
- CCS (copper chaperone for superoxide dismutase)
- TMEM38B (transmembrane protein 38B)
- NF1 (neurofibromin 1)
- IGFBP3 (insulin like growth factor binding protein 3)
- CAST (calpastatin)
